Organism: Homo sapiens
Source: Gene Ontology annotations
Aspect: biological process
Evidence codes: IBA biological aspect of ancestor; IDA direct assay; IEA electronic annotation

Genes annotated directly (4):
- FASTKD2: involved in, IEA
- NSUN4 (NOP2/Sun RNA methyltransferase 4): involved in, IDA PMID:39019044; IBA
- PTCD1 (pentatricopeptide repeat domain 1): involved in, IBA; IEA
- RPUSD4 (RNA pseudouridine synthase D4): involved in, IEA

Further genes annotated to more specific terms (13):
- CDK5RAP1
- GTPBP3
- HSD17B10 (hydroxysteroid 17-beta dehydrogenase 10)
- METTL8 (methyltransferase 8, tRNA N3-cytidine)
- MTO1
- OSGEPL1 (O-sialoglycoprotein endopeptidase like 1)
- PUS1 (pseudouridine synthase 1)
- TRIT1 (tRNA isopentenyltransferase 1)
- TRMT10C
- TRMT5 (tRNA methyltransferase 5)
- TRMU
- TRUB2 (TruB pseudouridine synthase family member 2)
- YRDC (yrdC N6-threonylcarbamoyltransferase domain containing)

GO term: mitochondrial RNA modification
Any RNA modification that takes place in mitochondrion.
Identifier: GO:1900864
Parent terms: is a mitochondrial RNA metabolic process; is a RNA modification
Child terms with annotated genes: mitochondrial tRNA modification (14)
